Phenotype: somite 27
Species: Danio rerio
Database: ZFIN single-gene phenotypes, by affected structure or process
Description: Undifferentiated mesodermal component of early tail segment 27 or metamere, derived from paraxial mesoderm; forms the myotome, sclerotome and perhaps dermatome.
Identifier: ZFA:0000731
Parent terms: is a somite
Aspect: zebrafish anatomy

Genes whose perturbation gives this phenotype (1):
- supt6h (SPT6 homolog, histone chaperone and transcription elongation factor): (aplastic) supt6h<sbu2/sbu2> ZDB-PUB-070629-6
